negative regulation of hemopoiesis
Homo sapiens, miEAA, miRPathDB GO Biological process mature

microRNAs (17):
hsa-miR-155-5p, hsa-miR-223-3p, hsa-miR-153-3p, hsa-miR-196b-5p, hsa-miR-378a-3p, hsa-miR-9-5p, hsa-miR-4467, hsa-miR-21-5p, hsa-miR-205-5p, hsa-miR-101-3p, hsa-miR-29a-3p, hsa-miR-1179, hsa-miR-29b-3p, hsa-miR-221-3p, hsa-miR-126-3p, hsa-miR-27a-3p, hsa-miR-503-3p
